Organism: Escherichia coli K-12
Source: Gene Ontology annotations
Aspect: molecular function
Evidence codes: IBA biological aspect of ancestor; IDA direct assay; IEA electronic annotation

Genes annotated directly (1):
- rnd (RNase D): enables, IDA PMID:6263886; IEA; IBA

GO term: ribonuclease D activity
Catalysis of the exonucleolytic cleavage that removes extra residues from the 3'-terminus of tRNA to produce 5'-mononucleotides.
Identifier: GO:0033890
Parent terms: is a RNA exonuclease activity, producing 5'-phosphomonoesters
